VEGFA
Homo sapiens, miEAA, NPInter precursor

microRNAs (6):
- hsa-mir-6838
- hsa-mir-29c
- hsa-mir-150
- hsa-mir-3134
- hsa-mir-107
- hsa-mir-492
